Organism: Mus musculus
Source: miEAA, miRWalk GO mature

microRNAs (8):
- mmu-miR-122-5p
- mmu-let-7b-5p
- mmu-miR-146a-5p
- mmu-miR-758-3p
- mmu-miR-16-5p
- mmu-miR-449a-5p
- mmu-miR-15a-5p
- mmu-miR-195a-5p

microRNA set: GO0033601 positive regulation of mammary gland epithelial cell proliferation
